Organism: Homo sapiens
Source: Enrichr library Rummagene transcription factors
Set type: gene sets mined from supplementary tables of open-access papers
Resource: https://rummagene.com/

Genes (101):
- HDAC2 (histone deacetylase 2)
- CASP8 (caspase 8)
- KDR (kinase insert domain receptor)
- RB1 (RB transcriptional corepressor 1)
- AR (androgen receptor)
- HDAC6 (histone deacetylase 6)
- MAP1LC3B (microtubule associated protein 1 light chain 3 beta)
- CHUK (component of inhibitor of nuclear factor kappa B kinase complex)
- EIF2AK3 (eukaryotic translation initiation factor 2 alpha kinase 3)
- CASP7 (caspase 7)
- PPARD (peroxisome proliferator activated receptor delta)
- IL6 (interleukin 6)
- PPARA (peroxisome proliferator activated receptor alpha)
- PTGS2 (prostaglandin-endoperoxide synthase 2)
- CASP2 (caspase 2)
- ITGB8 (integrin subunit beta 8)
- BID (BH3 interacting domain death agonist)
- STAT3 (signal transducer and activator of transcription 3)
- PPARG (peroxisome proliferator activated receptor gamma)
- CCL2 (C-C motif chemokine ligand 2)
- EIF2A (eukaryotic translation initiation factor 2A)
- MAPK11 (mitogen-activated protein kinase 11)
- FLT1 (fms related receptor tyrosine kinase 1)
- IL4 (interleukin 4)
- CXCR4 (C-X-C motif chemokine receptor 4)
- FLT3 (fms related receptor tyrosine kinase 3)
- MMP9 (matrix metallopeptidase 9)
- HTR7 (5-hydroxytryptamine receptor 7)
- JUN (Jun proto-oncogene, AP-1 transcription factor subunit)
- F2 (coagulation factor II, thrombin)
- PDPK2P (3-phosphoinositide dependent protein kinase 2, pseudogene)
- BRD4 (bromodomain containing 4)
- TNFSF10 (TNF superfamily member 10)
- HTR2B (5-hydroxytryptamine receptor 2B)
- GSK3B (glycogen synthase kinase 3 beta)
- CASP3 (caspase 3)
- ITGAV (integrin subunit alpha V)
- HDAC10 (histone deacetylase 10)
- ESR1 (estrogen receptor 1)
- PDPK1 (3-phosphoinositide dependent protein kinase 1)
- AHR (aryl hydrocarbon receptor)
- AKT1 (AKT serine/threonine kinase 1)
- NR3C1 (nuclear receptor subfamily 3 group C member 1)
- HDAC5 (histone deacetylase 5)
- MMP2 (matrix metallopeptidase 2)
- DRD2 (dopamine receptor D2)
- HDAC3 (histone deacetylase 3)
- SIX1 (SIX homeobox 1)
- ACVRL1 (activin A receptor like type 1)
- TP53 (tumor protein p53)
- PDGFRB (platelet derived growth factor receptor beta)
- ADRA2C (adrenoceptor alpha 2C)
- IL10 (interleukin 10)
- SRC (SRC proto-oncogene, non-receptor tyrosine kinase)
- NFKBIA (NFKB inhibitor alpha)
- HDAC11 (histone deacetylase 11)
- MAPK3 (mitogen-activated protein kinase 3)
- PIM1 (Pim-1 proto-oncogene, serine/threonine kinase)
- SDC2 (syndecan 2)
- NQO1 (NAD(P)H quinone dehydrogenase 1)
- HDAC9 (histone deacetylase 9)
- RELA (RELA proto-oncogene, NF-kB subunit)
- IL1B (interleukin 1 beta)
- H2AX (H2A.X variant histone)
- TGFBR1 (transforming growth factor beta receptor 1)
- CHRM5 (cholinergic receptor muscarinic 5)
- IKBKB (inhibitor of nuclear factor kappa B kinase subunit beta)
- MAP2K2 (mitogen-activated protein kinase kinase 2)
- BAK1 (BCL2 antagonist/killer 1)
- HDAC8 (histone deacetylase 8)
- BCL2L1 (BCL2 like 1)
- ESR2 (estrogen receptor 2)
- ADRA2A (adrenoceptor alpha 2A)
- CDK4 (cyclin dependent kinase 4)
- HDAC4 (histone deacetylase 4)
- CCND1 (cyclin D1)
- BCL2 (BCL2 apoptosis regulator)
- TNF (tumor necrosis factor)
- MAP2K1 (mitogen-activated protein kinase kinase 1)
- INSR (insulin receptor)
- ELK1 (ETS transcription factor ELK1)
- TGFBR2 (transforming growth factor beta receptor 2)
- JAK3 (Janus kinase 3)
- HDAC7 (histone deacetylase 7)
- HDAC1 (histone deacetylase 1)
- MAPK1 (mitogen-activated protein kinase 1)
- CASP9 (caspase 9)
- MAP1LC3B2 (microtubule associated protein 1 light chain 3 beta 2)
- VEGFA (vascular endothelial growth factor A)
- ALB (albumin)
- EGFR (epidermal growth factor receptor)
- HRH1 (histamine receptor H1)
- BAX (BCL2 associated X, apoptosis regulator)
- MTOR (mechanistic target of rapamycin kinase)
- RAF1 (Raf-1 proto-oncogene, serine/threonine kinase)
- CAV1 (caveolin 1)
- RPS6 (ribosomal protein S6)
- ATM (ATM serine/threonine kinase)
- SOX17 (SRY-box transcription factor 17)
- ENG (endoglin)
- GSK3A (glycogen synthase kinase 3 alpha)

Gene list: PMC9859931-mmc5.xlsx-MSC PP pred-proteins-Protein MSC
Study: PMC9859931
